Organism: Homo sapiens
Source: miEAA, GO Annotations indirect mature

microRNAs (99):
hsa-let-7b-5p, hsa-let-7i-5p, hsa-miR-103a-3p, hsa-miR-1207-5p, hsa-miR-1233-5p, hsa-miR-1249-5p, hsa-miR-1285-3p, hsa-miR-1299, hsa-miR-1321, hsa-miR-1343-5p, hsa-miR-140-3p, hsa-miR-148b-3p, hsa-miR-149-3p, hsa-miR-1587, hsa-miR-16-5p, hsa-miR-18a-3p, hsa-miR-197-5p, hsa-miR-19b-3p, hsa-miR-221-3p, hsa-miR-26b-5p, hsa-miR-27a-3p, hsa-miR-27b-3p, hsa-miR-30c-1-3p, hsa-miR-30c-2-3p, hsa-miR-3125,
hsa-miR-3132, hsa-miR-3150a-3p, hsa-miR-3154, hsa-miR-3175, hsa-miR-3179, hsa-miR-3187-5p, hsa-miR-3202, hsa-miR-328-3p, hsa-miR-3620-5p, hsa-miR-3667-5p, hsa-miR-3916, hsa-miR-4270, hsa-miR-4441, hsa-miR-4492, hsa-miR-4496, hsa-miR-4498, hsa-miR-4524a-3p, hsa-miR-4524b-3p, hsa-miR-455-3p, hsa-miR-4650-3p, hsa-miR-4650-5p, hsa-miR-4656, hsa-miR-4675, hsa-miR-4715-5p, hsa-miR-4716-3p,
hsa-miR-4723-5p, hsa-miR-4728-5p, hsa-miR-4739, hsa-miR-4741, hsa-miR-4747-5p, hsa-miR-4756-5p, hsa-miR-4757-5p, hsa-miR-4763-3p, hsa-miR-4795-5p, hsa-miR-491-5p, hsa-miR-5001-5p, hsa-miR-5007-5p, hsa-miR-513a-5p, hsa-miR-5189-5p, hsa-miR-5192, hsa-miR-5196-5p, hsa-miR-5698, hsa-miR-612, hsa-miR-6128, hsa-miR-6721-5p, hsa-miR-6731-5p, hsa-miR-6744-3p, hsa-miR-6754-5p, hsa-miR-6755-5p, hsa-miR-6756-5p,
hsa-miR-6763-5p, hsa-miR-6766-5p, hsa-miR-6778-5p, hsa-miR-6785-5p, hsa-miR-6786-5p, hsa-miR-6788-5p, hsa-miR-6794-5p, hsa-miR-6797-5p, hsa-miR-6825-5p, hsa-miR-6829-5p, hsa-miR-6859-5p, hsa-miR-6860, hsa-miR-6870-5p, hsa-miR-6878-5p, hsa-miR-6883-5p, hsa-miR-6888-5p, hsa-miR-7111-5p, hsa-miR-762, hsa-miR-766-5p, hsa-miR-8085, hsa-miR-875-3p, hsa-miR-92a-2-5p, hsa-miR-939-5p, hsa-miR-9500

microRNA set: latrotoxin receptor activity (GO:0016524)
